Organism: Arabidopsis thaliana
Source: Gene Ontology annotations
Aspect: molecular function
Evidence codes: IEA electronic annotation

Genes annotated directly (3):
- AT1G36580 (uncharacterized protein): enables, IEA
- AT2G07640 (NAD(P)-binding Rossmann-fold superfamily protein): enables, IEA
- SDRB (short-chain dehydrogenase-reductase B): enables, IEA

GO term: 2,4-dienoyl-CoA reductase (NADPH) activity
Catalysis of the reactions: a 4,5-saturated-(2E)-enoyl-CoA + NADP+ = a (2E,4E)-dienoyl-CoA + H+ + NADPH, and a (2E,4Z)-dienoyl-CoA + H+ + NADPH = a 4,5-saturated-(2E)-enoyl-CoA + NADP+.
Identifier: GO:0008670
Parent terms: is a oxidoreductase activity, acting on the CH-CH group of donors, NAD or NADP as acceptor
